Organism: Caenorhabditis elegans
Source: WormBase development annotations

Genes expressed at this stage: WBPaper00040986 (57):
alr-1 ama-1 attf-4 C25D7.10 C50F7.5 cdc-5L ceh-16 ceh-21 ceh-41 ceh-43 ceh-6 cep-1 cnd-1 dhhc-10 die-1 dsl-1 egl-27 egl-5 elt-1 elt-6 eor-1 F21D5.9 fkh-4 gadr-1 ges-1
glp-1 lin-26 lin-32 lin-39 lsy-27 mab-5 madf-10 mnm-2 moe-3 myrf-2 nfyb-1 nhr-171 nhr-23 nhr-25 nhr-49 nhr-68 nhr-69 pal-1 pgp-3 pha-4 R144.3 rad-54.L2 rbm-26 saeg-2 sdz-28
sup-37 swsn-7 tbx-8 tps-2 ttx-3 unc-130 zip-8

Life stage: 347 min post first-cleavage Ce
The time period encompassing the 347th minute post first cleavage at 20 Centigrade with respect to Sulston's lineage tree.
Identifier: WBls:0000458
Parent terms: is a occurrent; is a C. elegans life stage occurring during enclosing embryo; part of enclosing embryo Ce
